# ca2atpase

Organism: Homo sapiens
Source: Harmonizome dataset GeneRIF Biological Term Annotations
Set type: biological term
Association: gene-biological term associations from literature-supported statements describing functions of genes
Measurement: association by literature curation

Genes (14):
- ATP2A1 (ATPase sarcoplasmic/endoplasmic reticulum Ca2+ transporting 1)
- ATP2A2 (ATPase sarcoplasmic/endoplasmic reticulum Ca2+ transporting 2)
- ATP2A3 (ATPase sarcoplasmic/endoplasmic reticulum Ca2+ transporting 3)
- ATP2B1 (ATPase plasma membrane Ca2+ transporting 1)
- ATP2B4 (ATPase plasma membrane Ca2+ transporting 4)
- ATP2C1 (ATPase secretory pathway Ca2+ transporting 1)
- CALM1 (calmodulin 1)
- CAPN1 (calpain 1)
- DLG1 (discs large MAGUK scaffold protein 1)
- DLG4 (discs large MAGUK scaffold protein 4)
- GFER (growth factor, augmenter of liver regeneration)
- PLN (phospholamban)
- SLN (sarcolipin)
- TJP1 (tight junction protein 1)
